# Varicocele

Organism: Homo sapiens
Source: DisGeNET, all sources
Class: Disease or Syndrome

Score 0.1 to 0.3 (9):
- HIF1A (hypoxia inducible factor 1 subunit alpha)
- CASP9 (caspase 9)
- FAS (Fas cell surface death receptor)
- HSPD1 (heat shock protein family D (Hsp60) member 1)
- IL1A (interleukin 1 alpha)
- IL1B (interleukin 1 beta)
- AKT1 (AKT serine/threonine kinase 1)
- PIK3CA (phosphatidylinositol-4,5-bisphosphate 3-kinase catalytic subunit alpha)
- PTEN (phosphatase and tensin homolog)

Score below 0.1, mostly text-mined (90):
HPGDS BCL2 CAT CASP3 GSTM1 GSTT1 BRD2 SLCO6A1 GSTK1 AR BAX GSTM2 HSPA2 IL6 LEP RARA TNF MTA1 SIRT1 DHDDS MIR210 ACP1 ACP3 ACTB AGRP
ANXA2 APOA1 FASLG CCND1 BNIP3 CDK4 CTH DNASE1 ESR1 FASN FN1 MTOR GABPA HMOX1 HSPA4 HSP90AA1 IGFBP7 IL18 KIF5B LEPR MEFV MT-CO2 MTHFR NFE2L2 NOS3
OGG1 CLDN11 REG3A PRM1 SHH SNRPN SOD1 STAT1 TLR2 TLR4 VEGFA TRPV1 BECN1 ASAP2 ARTN CRISP3 ATG7 GNLY MRPS30 PROKR1 PAPOLA PDAP1 TUSC2 MGLL PRDX5
ERAL1 IL37 ASAP1 ROPN1 MTPAP RETN CHPT1 PROK2 DEFB126 MAP1LC3A KISS1R NLRP3 GSTO2 LYPD5 FAM47C

UMLS: C0042341
